Organism: Homo sapiens
Source: ChEA3 tissue library, pancreas
Content: genes co-expressed with the factor in samples of this tissue

Co-expressed genes (300):
ARMC2, SNIP1, ATMIN, ZRANB1, SP4, HNRNPA1L2, MCM9, WAPL, ABCB4, DCAF4L1, MCPH1, KLHL11, CFAP210, BRAP, ZBTB6, RASGEF1B, ZXDA, EAF1, PGGT1B, BRAF, MID2, UBE2D3, TLK2, CBLL1, STX12,
FBXO30, ST7, RPS9P1, ZC3H12C, SAXO2, HLF, BLTP3B, SCAF8, ZNF134, TRIM39, RSBN1, USP15, FRS2, BCLAF1, IPPK, MRAP2, ZXDB, BMAL1, ZIM2, RSPH4A, TOX, SETBP1, MOAP1, ZNF510, GOLGA5,
CIPC, GGNBP1, GPRIN3, RGPD3, TBC1D15, CDC14A, ZNF800, ZNF410, POLR3F, DNAJC27, HIPK1, PSMD6, ADGRG3, MAP3K2, DNAI3, CYLD, ZNF639, TIAM1, JAKMIP2, GORASP2, DYNC1I1, HECTD2, LEKR1, CRY1, EPC2,
REPS1, OSCP1, TMF1, ZNF658, DHX57, DGKE, ABHD17B, RNF150, FNDC7, ZNF507, PPP3CC, UPRT, ZNF622, PCM1, KBTBD4, TBK1, MRPS31P4, CERKL, SAMTOR, RAB21, ZNF433, CPEB4, CLGN, LIN54, SAMD3,
E2F6, TMEM170B, RP11-453N18.1, TMEM200A, TRIM33, NOXRED1, MTRF1L, SBDSP1, DNAJB14, IL6R, UBE3A, CYB5D1, PTBP2, C8orf44-SGK3, STAT4, SFMBT1, SEC24D, FAM169A, FBXL5, SMU1, GAPVD1, ZNF555, SLC71A1, ZFR, ZNF304,
LRP2BP, ARPP19, GYG1, EFL1, FOXJ3, HIPK3, ZNF44, KAT6A, NDUFS5P1, CFAP184, ZNF407, CFAP141, LANCL2, MAP4K5, DCAF16, SNX25, RMC1, ERMAP, RP11-298A10.1, TMEM167B, SPOPL, MED13, SENP1, CEP120, ZFP37,
LATS1, ISCA1, KCNIP1, VEZF1, CNTNAP5, BAG5, SLC25A32, ZNF24, SUCO, USP38, TBCEL, CNGB3, PSMD7, SENP6, PTPN2P1, CAPN7, PRDM4, PXK, TMEM39A, ZNF148, SGSM1, CTC-308K20.4, XRN1, FHIP2A, PLEKHF2,
WAC, UBE2J1, SMARCE1, LIG4, TSPYL2, KIAA1958, STXBP5L, RAB11FIP2, ZNF624, USP34, ZNF776, FKBP5, ZIK1, AK7, KCNAB1, ZNF518B, HEATR4, CPQ, CFAP47, KDM4C, ZNF700, SOS2, TAB2, EOGT, ZBTB24,
PPP6C, C9orf72, ZNF812P, OR7A5, BCOR, GTF2H2C, AC008759.1, DNTTIP2, DPP8, PNPLA8, ODAD4, LZTFL1, PRDM10, RNF38, ZNF81, CDKN2AIP, GAB2, BLACE, HAPSTR1, TGFBRAP1, ATE1, PAFAH1B1, ANKRD42, TOR1AIP1, MARF1,
RP11-366M4.11, THAP5, NR1D2, AGFG1, IL12RB2, CSNK1G1, RUNDC3B, SPAG1, RAVER2, LRRFIP2, RBM14-RBM4, RLF, SMAD5, PDZD8, NT5C1B, TIPARP, KLHL15, DNAH7, SAR1B, UBR3, RP11-448K10.1, RC3H2, ZBTB21, MEMO1P1, MAPK10,
ZBTB43, SULT4A1, RAB22A, ZNF451, CRNKL1, C1GALT1P3, MSL2, RAB39B, ZSCAN12, ZNF654, NRF1, RWDD2A, ZNF35, RAB39A, XPO4, NEK10, GDAP1, METTL14, RICTOR, CSRNP1, RNF111, VAPA, VN1R2, TATDN1P1, VCPIP1,
PCDHB16, MAP9, PBX3, PP2D1, FAM13C, IFT57, KIAA0232, MAPK1IP1L, ECPAS, HNRNPH2, DNAH6, RNF6, WDR20, AC002543.2, IBTK, UBQLN1, BPNT2, ZNF136, RP11-505K9.4, SOCS4, ARHGEF12, AC011242.5, TENT4B, CHIC2, RFPL3S

Transcription factor: ZNF398 (zinc finger protein 398)
